GO term: CENP-A containing chromatin assembly
Species: Saccharomyces cerevisiae S288C
Database: Gene Ontology annotations
Description: The formation of chromatin containing the histone H3 variant CENP-A to form centromeric chromatin. This specialised chromatin occurs at centromeric region in point centromeres, and the central core in modular centromeres.
Identifier: GO:0034080
Synonyms: CENP-A containing nucleosome assembly at centromere; centromere-specific histone exchange; centromeric DNA replication-independent nucleosome assembly; DNA replication-independent nucleosome assembly at centromere
Parent terms: is a chromatin organization; part of kinetochore assembly
Aspect: biological process
Evidence codes: IEA electronic annotation; IGI genetic interaction; IMP mutant phenotype

Genes annotated directly (5):
- CHL4 (Chl4p): involved in, IEA
- YTA7 (chromatin segregase YTA7): involved in, IGI with SCM3 PMID:32079723
- TOP2 (DNA topoisomerase 2): involved in, IMP PMID:18701701
- STH1 (RSC chromatin remodeling complex ATPase subunit STH1): involved in, IMP PMID:12697820
- SFH1 (Sfh1p): involved in, IMP PMID:12697820
